# VU0080241

Organism: Homo sapiens
Source: DSigDB
Evidence: ChEMBL activity

Targets (3):
- NPC1 (NPC intracellular cholesterol transporter 1): Potency 3162.3 nM
- RAB9A (RAB9A, member RAS oncogene family): Potency 1995.3 nM
- NPSR1 (neuropeptide S receptor 1): Potency 10000.0 nM
